Relations of Homo sapiens NACA in MSigDB transcription factor motif sets, through Pathway Commons

NACA has its expression controlled by ITGAL; MAX; MYC; NF1; PITX2; REPIN1; TCF3; YY1.